# dnabased

Organism: Homo sapiens
Source: Harmonizome dataset GeneRIF Biological Term Annotations
Set type: biological term
Association: gene-biological term associations from literature-supported statements describing functions of genes
Measurement: association by literature curation

Genes (13):
RET MYO18A PDGFRB RARB FGFR3 ABL1 BRAF SFRP2 ABCB4 SFRP5 TFPI2 BMP2 BCR
